# MSappppp

Organism: Caenorhabditis elegans
Source: Alliance of Genome Resources curated wild-type expression

Embryonic cell of pedigree MSappppp.

Genes expressed here (3):
- hlh-1 (Myoblast determination protein 1 homolog): (Nematoda Life Stage, immunohistochemistry) PMID:2175254
- egl-18 (Putative transcription factor egl-18): (Nematoda Life Stage, in situ reporter) PMID:11532911
- elt-6 (Transcription factor elt-6): (Nematoda Life Stage, in situ reporter) PMID:11532911

Identifier: WBbt:0006596
Parent terms: is a body wall muscle cell from MS lineage; is a embryonic cell
